Organism: Homo sapiens
Source: Harmonizome dataset GeneRIF Biological Term Annotations
Set type: biological term
Association: gene-biological term associations from literature-supported statements describing functions of genes
Measurement: association by literature curation

Genes (29):
- ADM (adrenomedullin)
- AGT (angiotensinogen)
- AKR1C3 (aldo-keto reductase family 1 member C3)
- APOE (apolipoprotein E)
- CCN2 (cellular communication network factor 2)
- CDK5 (cyclin dependent kinase 5)
- CETP (cholesteryl ester transfer protein)
- CYP11B1 (cytochrome P450 family 11 subfamily B member 1)
- CYP11B2 (cytochrome P450 family 11 subfamily B member 2)
- CYP2C19 (cytochrome P450 family 2 subfamily C member 19)
- CYP3A4 (cytochrome P450 family 3 subfamily A member 4)
- EGFR (epidermal growth factor receptor)
- ELN (elastin)
- HSD11B2 (hydroxysteroid 11-beta dehydrogenase 2)
- IGF1R (insulin like growth factor 1 receptor)
- KDR (kinase insert domain receptor)
- MIR124-1 (microRNA 124-1)
- MIR135A1 (microRNA 135a-1)
- NFYC (nuclear transcription factor Y subunit gamma)
- NR3C1 (nuclear receptor subfamily 3 group C member 1)
- NR3C2 (nuclear receptor subfamily 3 group C member 2)
- NR5A1 (nuclear receptor subfamily 5 group A member 1)
- PGF (placental growth factor)
- PGR (progesterone receptor)
- PIAS1 (protein inhibitor of activated STAT 1)
- STRN (striatin)
- SUMO1 (small ubiquitin like modifier 1)
- VEGFA (vascular endothelial growth factor A)
- ZFP36L1 (ZFP36 like 1 zinc finger CCCH-type)

Set: mineralocorticoid
Mineralocorticoids are a class of steroid hormones that regulate water and electrolyte metabolism. (Chemical Entities of Biological Interest Ontology, CHEBI_25354)
